type 3 galanin receptor binding
Danio rerio, Gene Ontology annotations

Binding to a type 3 galanin receptor.

Identifier: GO:0031766
Parent terms: is a galanin receptor binding
Aspect: molecular function
Evidence codes: ISS sequence or structural similarity

Genes annotated directly (2):
- spx (spexin hormone): enables, ISS
- gal (galanin and GMAP prepropeptide): enables, ISS
